Regulator: Cited2 (Cbp/p300-interacting transactivator, with Glu/Asp-rich carboxy-terminal domain, 2)
Species: Mus musculus
Database: RegNetwork

Targets (9):
Ep300, Traf6, Ikbkb, Hnf4a, Crebbp, Rela, Myd88, Lhx2, Tfap2a
